# Furin

Organism: Mus musculus
Source: miEAA, NPInter mature

microRNAs (19):
mmu-miR-103-3p, mmu-miR-107-3p, mmu-miR-15a-3p, mmu-miR-15b-3p, mmu-miR-16-1-3p, mmu-miR-1907, mmu-miR-1953, mmu-miR-195a-5p, mmu-miR-195b, mmu-miR-322-3p, mmu-miR-3471, mmu-miR-486a-5p, mmu-miR-497a-5p, mmu-miR-6240, mmu-miR-6342, mmu-miR-6353, mmu-miR-6419, mmu-miR-883a-3p, mmu-miR-883b-3p
